Organism: Candida tropicalis MYA-3404
Source: Gene Ontology annotations
Aspect: cellular component
Evidence codes: IEA electronic annotation

Genes annotated directly (1):
- VMA10 (H(+)-transporting V1 sector ATPase subunit G): part of, IEA

Further genes annotated to more specific terms (3):
STV1 VMA13 VPH1

GO term: vacuolar proton-transporting V-type ATPase complex
A proton-transporting two-sector ATPase complex found in the vacuolar membrane, where it acts as a proton pump to mediate acidification of the vacuolar lumen.
Identifier: GO:0016471
Synonyms: vacuolar hydrogen-translocating V-type ATPase complex
Parent terms: is a proton-transporting V-type ATPase complex; part of vacuolar membrane
Child terms with annotated genes: vacuolar proton-transporting V-type ATPase, V0 domain (2); vacuolar proton-transporting V-type ATPase, V1 domain (1)
